# clathrin complex

Organism: Nakaseomyces glabratus CBS 138
Source: Gene Ontology annotations
Aspect: cellular component
Evidence codes: IEA electronic annotation

A protein complex that consists of three clathrin heavy chains and three clathrin light chains, organized into a symmetrical three-legged structure called a triskelion. In clathrin-coated vesicles clathrin is the main component of the coat and forms a polymeric mechanical scaffold on the vesicle surface.

Genes annotated directly (1):
- CAGL0A03718g: part of, IEA

Identifier: GO:0071439
Synonyms: clathrin triskelion
Parent terms: is a membrane protein complex; part of clathrin coat
